Organism: Homo sapiens
Source: ChEA3 tissue library, other lower GI
Content: genes co-expressed with the factor in samples of this tissue

Co-expressed genes (300):
FAM135A WASHC4 SMCHD1 CDK17 VCPIP1 SLC35F5 BACH1 ARL5A ERBIN DMXL1 RGPD8 LIN7C OTULIN CHD1 AGFG1 MKLN1 PCGF5 ZC3H12C ATP11B DENND4C ARHGAP12 KDM7A PANK3 TRPM7 DENND4A
FOXN2 RB1CC1 FGD6 USP38 SNX13 MED13 LNPEP UBR2 RICTOR MARCHF1 JMJD1C TBL1XR1 ARFGEF1 CNOT6L ARHGAP5 DOP1A MORC3 TRAPPC8 UBR1 ATAD2B JAK2 STAG2 RGPD6 USP15 NEK7
MAP3K2 DCUN1D1 SETX ZDHHC21 ACAP2 VPS13A PIK3CA FNIP1 ITCH RAPGEF6 BRWD3 PARP14 AHR PELI2 HYCC1 SCYL2 ZNF91 STX7 NIPBL KIF5B BLTP3B RC3H1 UBA6 CSNK1G3 ARL5B
PIK3C2A SUCO ZFX SGMS1 ATP7A ROCK2 PHC3 BRAF APOL6 ABHD13 CAPN7 PPP6R3 NFE2L3 YOD1 BRWD1 ZNF644 LTN1 PCNX1 STAG1 WAPL RLF ZZZ3 FEM1B USP33 ZNF800
GNA13 SPAST UBR3 C1GALT1 DDX60 KLHL24 CCNH CCDC50 FBXL4 RLIM NCKAP1 YES1 NRIP1 HECA CD47 TPP2 SOS2 TBCEL SPAG9 PCF11 REEP3 LMBRD2 RP11-225N10.3 CRBN ZNF148
USP12 PDS5A GCSAM SPRED1 RASA1 OPA1 DNAJB14 DYRK1A TRIP11 DENND1B NHLRC2 LCOR SLC30A1 CPD ZBTB44 SFT2D2 RAB3GAP2 RAP2A RELCH DOCK10 RALGAPA1 GPRIN3 ZNF207 STRN MARCHF7
KLHL15 FBXO30 EPC2 ARFGEF2 N4BP2 TRAPPC11 ZNF407 CYSLTR2 IBTK PHF20L1 EIF4A2 EDEM3 C9orf72 KDM4C RHOT1 ATE1 PPP1R15B CYLD KBTBD2 TBC1D23 ZNF12 VPS54 GPR34 PPP4R3A AQR
CRYBG3 RASA2 PARP8 CAND1 SNX2 RNF169 IPMK AP5M1 SEC24A PARP15 ALS2 VAPA SELENOI ETNK1 SP3 ZNF124 TTC39B MON2 SLC30A7 PKN2 WWP1 AC011330.5 PDP1 FBXL5 BLTP1
DIS3 PPM1A APAF1 ZNF484 PJA2 EFR3A ZBTB41 MBNL3 UBE3A ICE1 RBM27 CPEB4 LCORL PTBP3 RNF19A GDAP2 MALT1 TBK1 PUS10 KLHL28 DENND11 RNF138 PGAP1 CCSER1 CHUK
PPIP5K2 CEP120 SNX14 ATP8B4 ZNG1A REL TRIP12 ZNF417 INO80D UGCG HNRNPLL NPAT USP24 GOLGA4 LIN54 HERC4 RAB8B ZBTB11 TENT2 RNF217 MBNL1 GNAI3 ARID2 RAP1B XPO4
SMAD2 MPP7 EVI5 SENP6 NUP58 ACTR3 TBC1D12 PHF3 ZC3H11A ATL2 PPP4R3B BIRC2 LEMD3 PICALM LATS1 RPS6KA3 RAB22A ATF7IP RRAS2 PDE7A CUL3 NCBP1 AGPS WDR7 SMAD4
PGM2 ATP2B1 ATXN7 HCFC2 SPG11 BMPR1A ZNF451 ATG5 ZNF33A UBE4A CYRIB IREB2 SHOC2 AKAP11 ZNF780B FBXL3 NCOA2 AFF4 DPP8 COP1 KPNA4 RBM12B DICER1 ZNF654 ATM

Transcription factor: SKIL (SKI like proto-oncogene)
